immunodeficiency-centromeric instability-facial anomalies syndrome 3
Homo sapiens, Alliance of Genome Resources disease annotations

An immunodeficiency-centromeric instability-facial anomalies syndrome characterized by autosomal recessive inheritance, recurrent infections in childhood and variable dysmorphic facial features that has material basis in homozygous mutation in the CDCA7 gene on chromosome 2q31.

Identifier: DOID:0090010
Synonyms: CDCA7-related condition; ICF3; ICF syndrome 3
Parent terms: is a immunodeficiency-centromeric instability-facial anomalies syndrome
Evidence codes: IAGP association of genotype and phenotype

Associated genes (1):
- CDCA7 (cell division cycle associated 7): implicated, IAGP
